Organism: Candidozyma auris
Source: Gene Ontology annotations
Aspect: molecular function
Evidence codes: IEA electronic annotation

Genes annotated directly (1):
- B9J08_004776: enables, IEA

GO term: zinc ion sensor activity
Binding to and responding, e.g. by conformational change, to changes in the cellular level of zinc.
Identifier: GO:0106219
Parent terms: is a metal ion sensor activity
